# endoderm formation

Organism: Danio rerio
Source: FishEnrichr library Phenotype GeneRIF
Set type: genes linked to the term through PubMed papers that mention both

Genes (19):
- jag2b (jagged canonical Notch ligand 2b)
- eaf2 (ELL associated factor 2)
- cxcr4a (C-X-C motif chemokine receptor 4a)
- net1 (neuroepithelial cell transforming 1)
- apela (apelin receptor early endogenous ligand)
- smad2 (SMAD family member 2)
- foxi1 (forkhead box i1)
- eaf1 (ELL associated factor 1)
- nanog (nanog homeobox)
- ndr2 (nodal-related 2)
- vtg1 (vitellogenin 1)
- wnt4 (wingless-type MMTV integration site family, member 4)
- cdh2 (cadherin 2, type 1, N-cadherin (neuronal))
- lft1 (lefty1)
- 192346
- tdgf1 (teratocarcinoma-derived growth factor 1)
- jag1b (jagged canonical Notch ligand 1b)
- lft2 (lefty2)
- ndr1 (nodal-related 1)
